# CLEC14A

Organism: Homo sapiens
Source: miEAA, miRTarBase mature

microRNAs (11):
hsa-miR-335-5p, hsa-miR-577, hsa-miR-603, hsa-miR-5000-5p, hsa-miR-3924, hsa-miR-6736-3p, hsa-miR-329-3p, hsa-miR-4789-5p, hsa-miR-362-3p, hsa-miR-8485, hsa-miR-3941
